Kinase: VEGFR2/KDR
Species: Homo sapiens
Database: PTMsigDB
Category: kinase substrate sites curated by PhosphoSitePlus

Substrates and sites (2):
- PFN1 (profilin 1): Y129
- KDR (kinase insert domain receptor): Y1054; Y1175; Y1214; Y951; Y996; Y1059
